colon carcinoma
Danio rerio, Alliance of Genome Resources disease annotations

A colon cancer that has material basis in abnormally proliferating cells derives from epithelial cells.

Identifier: DOID:1520
Synonyms: carcinoma of colon; colonic carcinoma
Parent terms: is a colon cancer; is a carcinoma
Child terms with annotated genes: colon adenocarcinoma (80)
Evidence codes: IEA electronic annotation

Associated genes (39):
- axin2 (axin 2 (conductin, axil)): marker via orthology, IEA based on AXIN2 (Hsa)
- braf (B-Raf proto-oncogene, serine/threonine kinase): implicated via orthology, IEA based on BRAF (Hsa)
- calr (calreticulin): implicated via orthology, IEA based on CALR (Hsa)
- calr3a (calreticulin 3a): implicated via orthology, IEA based on CALR (Hsa)
- crkl (CRK like proto-oncogene, adaptor protein): marker via orthology, IEA based on CRKL (Hsa)
- cxcl8b.3 (C-X-C motif chemokine ligand 8b, tandem duplicate 3): implicated via orthology, IEA based on Cxcl6 (Rno)
- efnb2a (ephrin B2a): implicated via orthology, IEA based on EFNB2 (Hsa)
- efnb2b (ephrin B2b): implicated via orthology, IEA based on EFNB2 (Hsa)
- foxa1 (forkhead box A1): marker via orthology, IEA based on FOXA1 (Hsa)
- hpgd (15-hydroxyprostaglandin dehydrogenase): implicated via orthology, IEA based on HPGD (Hsa)
- igf2r (insulin like growth factor 2 receptor): marker via orthology, IEA based on IGF2R (Hsa)
- kmt2d (lysine methyltransferase 2D): marker via orthology, IEA based on KMT2D (Hsa)
- mhc2daa (major histocompatibility complex class II DAA gene): implicated via orthology, IEA based on HLA-DQA1 (Hsa)
- mhc2dga (major histocompatibility complex class II DGA gene): implicated via orthology, IEA based on HLA-DQA1 (Hsa)
- prf1.1 (perforin 1.1): implicated via orthology, IEA based on Prf1 (Rno)
- prf1.2 (perforin 1.2): implicated via orthology, IEA based on Prf1 (Rno)
- prf1.3 (perforin 1.3): implicated via orthology, IEA based on Prf1 (Rno)
- prf1.5 (perforin 1.5): implicated via orthology, IEA based on Prf1 (Rno)
- prf1.6 (perforin 1.6): implicated via orthology, IEA based on Prf1 (Rno)
- prf1.7 (perforin 1.7): implicated via orthology, IEA based on Prf1 (Rno)
- prf1.9 (perforin 1.9): implicated via orthology, IEA based on Prf1 (Rno)
- si:busm1-194e12.8 (si:busm1-194e12.8): implicated via orthology, IEA based on HLA-DQA1 (Hsa)
- slco1d1 (solute carrier organic anion transporter family, member 1D1): marker via orthology, IEA based on SLCO1B3 (Hsa)
- slco1e1 (solute carrier organic anion transporter family, member 1E1): marker via orthology, IEA based on SLCO1B3 (Hsa)
- slco1f1 (solute carrier organic anion transporter family, member 1F1): marker via orthology, IEA based on SLCO1B3 (Hsa)
- slco1f2 (solute carrier organic anion transporter family, member 1F2): marker via orthology, IEA based on SLCO1B3 (Hsa)
- src (SRC proto-oncogene, non-receptor tyrosine kinase): marker via orthology, IEA based on SRC (Hsa)
- tgfb1a (transforming growth factor, beta 1a): marker via orthology, IEA based on TGFB1 (Hsa)
- tgfb1b (transforming growth factor, beta 1b): marker via orthology, IEA based on TGFB1 (Hsa)
- tgfb2 (transforming growth factor, beta 2): marker via orthology, IEA based on TGFB2 (Hsa)
- tlr3 (toll-like receptor 3): marker via orthology, IEA based on TLR3 (Hsa)
- tnfrsf1a (tumor necrosis factor receptor superfamily, member 1a): marker via orthology, IEA based on TNFRSF1A (Hsa)
- tnfrsf1b (tumor necrosis factor receptor superfamily, member 1B): marker via orthology, IEA based on TNFRSF1B (Hsa)
- tyms (thymidylate synthetase): implicated via orthology, IEA based on TYMS (Hsa)
- uba52 (ubiquitin A-52 residue ribosomal protein fusion product 1): marker via orthology, IEA based on UBA52 (Hsa)
- vegfaa (vascular endothelial growth factor Aa): implicated via orthology, IEA based on VEGFA (Hsa)
- vegfab (vascular endothelial growth factor Ab): implicated via orthology, IEA based on VEGFA (Hsa)
- zgc:123107 (zgc:123107): implicated via orthology, IEA based on HLA-DQA1 (Hsa)
- zgc:56585 (zgc:56585): implicated via orthology, IEA based on HPGD (Hsa)

Further genes annotated to more specific terms (76):
pik3ca, fosl2, hmgb1b, gata1b, fosl1b, jak2a, mapk3, vegfc, pik3r3a, fosl2l, rnaset2, baxb, gstp1.1, fosl1a, gsto2, srsf5a, gsto1, jak2b, gstt1a, gata1a, stat1b, chd4b, nos2a, gstp1.2, ubr5,
bcl2b, slc67a1, eef2a.2, pcsk5a, nos2b, mmp2, kdm6a, rac1a, pcsk5b, daxx, gstk4, stat5a, chd4a, loxa, map2k7, runx1, smc2, ca12, stat1a, hmgb1a, srsf6b, pik3r3b, bcl2a, eef2a.1, myd88,
srsf5b, srsf4, mgmt, mapk1, eef2l2, stat3, ctnnb1, ctnnb2, csf1rb, eef2b, gstt1b, pfas, baxa, fech, gstk1, stat6, srsf6a, rac1b, kdm6al, tet2, si:dkey-40m6.14, stat5b, cyp24a1, gstk2, mmp9,
csf1ra
